Organism: Homo sapiens
Source: Harmonizome dataset DisGeNET Gene-Disease Associations
Set type: disease
Association: gene-disease associations curated from genetic association studies
Measurement: genetic association by data aggregation from genome-wide association and other genetic association studies

Genes (1723):
AADAT AANAT AARS1 ABAT ABCA13 ABCA3 ABCA7 ABCB1 ABCB6 ABCG2 ABO ACACA ACAD8 ACADL ACADSB ACAN ACE ACHE ACKR3 ACP1 ACSL4 ACSM3 ACTB ACTC1 ACTL6B
ACTN4 ADA ADA2 ADAM10 ADARB1 ADCY1 ADCYAP1R1 ADGRB3 ADGRL3 ADGRV1 ADIPOQ ADM ADNP ADORA2A ADRA1A ADRA2B ADRA2C ADRB2 ADSL AFF2 AFP AGAP1 AGBL1 AGER AGFG1
AGO1 AGO2 AGRP AGT AGTR2 AHI1 AHR AHSA1 AIF1 AIFM1 AIM2 AIMP1 AIMP2 AKAP1 AKAP8 AKAP8L AKR1A1 AKT1 AKT3 ALB ALDH1A1 ALDH1A3 ALDH2 ALDH5A1 ALG13
ALMS1 AMBRA1 AMPD1 AMT AMY1A AMY1B AMY1C ANGPT1 ANK1 ANK2 ANK3 ANKH ANKRD11 ANKS1B AP1S2 AP2M1 AP3B2 APBA2 APC APCS APOC1 APOD APOE APP APRT
AQP4 AR AREG ARFGEF1 ARHGAP24 ARHGAP32 ARHGEF10 ARHGEF15 ARHGEF2 ARHGEF3 ARHGEF5 ARHGEF6 ARHGEF7 ARHGEF9 ARID1B ARID2 ARID4B ARLN ARNT2 ARSA ARSD ARSI ARTN ARV1 ARVCF
ARX AS3MT ASCC1 ASH1L ASIC2 ASL ASMT ASNS ASTN1 ASTN2 ASXL2 ASXL3 ATG7 ATOH7 ATP10A ATP13A2 ATP13A4 ATP1A3 ATP2B2 ATP6V1A ATP8A1 ATRX AUTS2 AVP AVPR1A
AVPR2 B3GALNT2 B3GLCT BACE1 BAG1 BAIAP2 BANF1 BAZ1B BCAS2 BCKDK BCL2 BCORL1 BDNF BMAL1 BMAL2 BMP1 BMP4 BMPR2 BMS1 BPTF BRCA1 BRCA2 BRINP1 BRS3 BRSK2
BST1 BTD BUB1 C4B C5 CA2 CACNA1A CACNA1B CACNA1C CACNA1D CACNA1G CACNA1H CACNB2 CAD CADM1 CADM2 CADPS CADPS2 CALB1 CALB2 CALCA CAMK2A CAMK2G CAMK4 CAMTA1
CAPG CAPRIN1 CAPS2 CARS1 CARS2 CASK CASP1 CASP3 CASP7 CAST CAT CBLL2 CBLN2 CBS CC2D1A CC2D2A CCL11 CCL17 CCL2 CCL22 CCL7 CCN6 CD226 CD38 CD40
CD40LG CD5L CD69 CD79A CDCA5 CDH10 CDH11 CDH13 CDH15 CDH2 CDH7 CDH8 CDH9 CDK13 CDK5 CDKAL1 CDKL5 CDX2 CELF4 CELF6 CEP290 CEP41 CER1 CFP CHAT
CHD1 CHD2 CHD4 CHD5 CHD7 CHD8 CHDH CHL1 CHM CHP1 CHPT1 CHRM3 CHRNA1 CHRNA3 CHRNA4 CHRNA7 CHRNB2 CHURC1 CIC CIRBP CLCN4 CLDN12 CLDN5 CLEC7A CLIP1
CLIP2 CLK2 CLN8 CLOCK CLSTN2 CLTC CMAS CMIP CNKSR2 CNNM2 CNR2 CNTF CNTN2 CNTN3 CNTN4 CNTN5 CNTN6 CNTNAP1 CNTNAP2 CNTNAP3 CNTNAP4 CNTNAP5 COBLL1 COG5 COL11A1
COL4A1 COL4A2 COL6A1 COL9A3 COMMD1 COMP COMT COP1 COPG2 COX5A COX8A CP CPB2 CPEB4 CPED1 CPOX CRADD CRBN CREB1 CREBBP CRH CRISP2 CRK CRP CRTC1
CS CSDE1 CSF2 CSMD3 CTCF CTLA4 CTNNA3 CTNNB1 CTNNBL1 CTNND2 CTSB CTSC CTSD CTTNBP2 CUEDC2 CUL3 CUL7 CUX1 CUX2 CX3CR1 CXCL12 CXCL5 CXCL8 CXCR6 CYBB
CYFIP1 CYFIP2 CYP11A1 CYP11B1 CYP11B2 CYP19A1 CYP1A2 CYP1B1 CYP21A2 CYP27A1 CYP2C19 CYP2D6 CYP2E1 CYP2R1 CYTH1 DAB1 DAB2 DAGLA DAO DAOA DBH DBI DCD DCPS DCTN3
DCUN1D1 DDC DDHD1 DDIT3 DDT DDX3X DDX53 DEAF1 DECR1 DENR DEPDC5 DESI1 DGCR2 DGCR6 DHCR24 DHCR7 DHDDS DHFR DHRS9 DHX30 DIABLO DIAPH3 DIO2 DIO3 DIP2A
DIPK2A DIPK2B DISC1 DIXDC1 DLD DLG3 DLG4 DLGAP1 DLGAP2 DLGAP4 DLL1 DLX1 DLX2 DLX5 DLX6 DMD DMXL2 DNAAF3 DNAAF4 DNASE1 DNASE1L3 DNER DNM1 DNMT1 DNMT3A
DNMT3B DNMT3L DNTT DOCK11 DOCK4 DPP10 DPP4 DPP6 DPYD DPYSL2 DPYSL3 DRD1 DRD2 DRD3 DRD4 DRD5 DSCAM DST DTNA DUSP15 DYM DYNC1H1 DYRK1A EAF2 EBF1
EBF3 EBPL EDC3 EDNRA EEF1A2 EFCAB5 EGF EGFR EGR2 EHD1 EHMT1 EIF3A EIF4E EIF4EBP2 ELAVL2 ELK3 ELMOD1 ELMOD3 ELN ELOVL2 ELP4 EN2 ENO2 EP300 EPHA5
EPHB2 EPHX2 EPS8 ERBB4 ERC1 ERCC2 ERG ERMN ERVMER34-1 ESCO2 ESR1 ESR2 EXT1 EXT2 EYA1 EZH2 EZR F2R F2RL1 FA2H FAAH FABP1 FABP3 FABP5 FABP7
FADS1 FADS2 FAM107A FAM107B FAM120C FAM135B FAM43A FAN1 FAP FARP2 FBLIM1 FBN1 FBXO15 FBXO31 FBXO40 FCRL6 FER FERMT3 FERRY3 FEV FEZF2 FGA FGF12 FGF14 FGF2
FGFR1 FGFR2 FH FKBP5 FLCN FLG FLT4 FMN2 FMR1 FNDC3A FOLH1 FOLR1 FOLR2 FOSL1 FOSL2 FOXC1 FOXE3 FOXF1 FOXG1 FOXK1 FOXN1 FOXP1 FOXP2 FOXP3 FRMPD4
FRRS1L FTSJ1 FUZ FYN FZD3 GABBR1 GABBR2 GABPA GABRA1 GABRA2 GABRA3 GABRA4 GABRA5 GABRB1 GABRB2 GABRB3 GABRD GABRG1 GABRG2 GABRG3 GABRQ GAD1 GAD2 GALNT14 GALNT17
GAMT GAN GATA4 GATAD2B GATM GCG GDI1 GDNF GEM GFAP GGCT GH1 GHR GJA1 GJA5 GJA8 GJB2 GLDC GLO1 GLP1R GLRA2 GLRA3 GLRB GLS GLUL
GMDS GNAO1 GNAQ GNB1L GNB5 GNPAT GNPTAB GOT2 GP1BB GPHN GPR155 GPR35 GPR37 GPR42 GPR50 GPRASP2 GPX1 GRAP2 GREM1 GRIA1 GRIA2 GRID2 GRIK1 GRIK2 GRIK4
GRIN1 GRIN2A GRIN2B GRIN2D GRIP1 GRM1 GRM2 GRM5 GRM7 GRM8 GRP GRPR GSK3B GSPT2 GSR GSTA1 GSTK1 GSTM1 GSTM5 GSTP1 GSTT1 GTF2I GTF2IRD1 GUCY1A2 GUK1
GZMB H1-4 H2AZ1 H2BC12 H2BC12L H4C1 H4C11 H4C12 H4C13 H4C14 H4C15 H4C16 H4C2 H4C3 H4C4 H4C5 H4C6 H4C8 H4C9 HAGH HAVCR1 HAVCR2 HCCS HCFC1 HCN1
HDAC4 HDAC8 HDLBP HECW2 HEPACAM HERC1 HERC2 HES1 HESX1 HEY1 HFE HGF HIRA HIVEP2 HLA-A HLA-B HLA-C HLA-DOA HLA-DPA1 HLA-DPB1 HLA-DRB1 HLA-G HMGB1 HMGN1 HNF1B
HNMT HNRNPH2 HNRNPU HOMER1 HOOK2 HOXA1 HOXB1 HOXB8 HOXD11 HP HPD HPGDS HRAS HRH4 HSPA1A HSPA1B HSPA4 HTN1 HTR1A HTR1B HTR1D HTR2A HTR2C HTR3A HTR3C
HTR4 HTR5A HTR7 HTT HUWE1 HYDIN ICA1 IDS IFNA1 IFNA13 IFNG IGF1 IGF2 IGFBP3 IGFBP5 IL10 IL13 IL15 IL16 IL17A IL17D IL17RA IL18 IL1A IL1B
IL1RAP IL1RAPL1 IL1RAPL2 IL1RN IL2 IL21 IL21R IL22 IL23A IL23R IL27 IL37 IL4 IL5 IL6 IL7 IL9 IMMP2L INPP1 INS INSR INTU IQCB1 IQGAP3 IQSEC2
IRAK1BP1 IRF1 IRS1 IRS2 ITGA4 ITGA6 ITGAV ITGB3 ITIH3 ITPR1 ITPR3 JAK2 JAKMIP1 JARID2 JMJD1C KANK1 KAT5 KAT8 KATNAL2 KCNA1 KCNA2 KCNAB2 KCNB1 KCND2 KCNJ1
KCNJ10 KCNJ2 KCNMA1 KCNQ2 KCTD13 KDM4C KDM5A KDM5B KDM5C KDM6B KIAA0319 KIF1A KIF21B KIR2DS1 KIR3DL1 KIRREL3 KLF12 KLF16 KLF7 KLLN KLRC2 KMT2A KMT2C KMT2E KMT5B
KNG1 KRT7 L1CAM LAMA1 LAMB1 LAMC2 LAMC3 LASP1 LAT LBX1 LDHB LEP LEPR LGALS7 LGALS7B LHX1 LHX2 LIG4 LIMK1 LIN7B LINGO2 LINS1 LIPG LMAN2L LMNA
LMX1B LNPEP LOC100996717 LOC100996763 LOC101060233 LOC102723407 LOC102724334 LOC102724971 LOC105371045 LPAR2 LRFN2 LRFN5 LRP1 LRP2 LRP2BP LRP8 LRRC4 LRRC4C LRRN3 LRRTM3 LSG1 LTA LYVE1 LYZ LZTR1
MACROD2 MACROH2A1 MAGED1 MAGEL2 MAN1B1 MAOA MAOB MAP1LC3B MAP2 MAP2K1 MAPK1 MAPK10 MAPK14 MAPK3 MAPK7 MAPK8IP2 MAPT MARK1 MARK2 MAST1 MBD1 MBD3 MBD4 MBD5 MBD6
MBNL1 MBOAT7 MBP MCC MCF2L MCPH1 MCTP2 MCTS1 MDK MECP2 MED12 MED13 MED13L MED23 MED25 MEF2A MEF2C MEFV MEGF10 MEIS2 MEST MET METTL21C METTL23 MFAP1
MFGE8 MIA MIB1 MID2 MIF MIP MKI67 MKNK1 MKRN3 MLF1 MLPH MME MMP3 MMP9 MNT MOCOS MOG MOV10 MPDZ MRC1 MRTFB MSANTD2 MSC MSN MSTO1
MSX1 MSX2 MT-CO1 MT-CO2 MT-CO3 MT-ND1 MT-ND4 MT-ND5 MT-ND6 MT1A MT3 MTF1 MTHFD1 MTHFR MTNR1A MTNR1B MTOR MTR MTRR MUL1 MUSK MYDGF MYH10 MYH6 MYL11
MYO16 MYO1D MYT1L NAA10 NAA15 NAGA NAGLU NANOS1 NAV3 NBEA NBEAL1 NCAM1 NCAM2 NCOA6 NCOR1 NCS1 NDEL1 NDN NDP NDST1 NDUFA5 NDUFS1 NDUFV1 NECAP1 NEDD4
NEGR1 NELL1 NEMF NEO1 NETO1 NEUROD2 NEUROG1 NEXMIF NF1 NFE2L2 NFIB NFIC NFKB1 NFKBIL1 NGF NGFR NHS NIPA1 NIPBL NKX2-5 NLGN1 NLGN2 NLGN3 NLGN4X NLGN4Y
NOBOX NOC2L NONO NOS1 NOS1AP NOS2 NOTCH1 NOTCH2NLA NPAS2 NPPA NPTX2 NPY NPY1R NPY5R NR1D1 NR1I2 NR3C1 NR3C2 NR4A1 NR4A2 NRAS NRCAM NRG1 NRIP1 NRP2
NRXN1 NRXN2 NRXN3 NSD1 NSMCE3 NSUN2 NT5C NT5C2 NTF3 NTF4 NTM NTNG1 NTNG2 NTRK1 NTRK2 NTS NTSR1 NUAK1 NUFIP2 NUP98 NUS1 NXPH1 OCRL ODAD4 OGG1
OLIG2 OMA1 OMG OPHN1 OPN1LW OPN1MW OPN1MW2 OPN1SW OPRK1 OPRM1 OSR1 OTUD6B OTX1 OTX2 OXT OXTR P2RX7 P2RY12 PACS1 PACS2 PAFAH1B1 PAG1 PAH PAK2 PAK3
PAM PARD3B PARK7 PARS2 PASK PAX3 PAX6 PC PCBP4 PCDH10 PCDH11Y PCDH15 PCDH19 PCDH9 PCDHB4 PCGF2 PCLO PCSK6 PCYT1A PDE10A PDE4A PDE4B PDE4D PDZK1 PECAM1
PEG10 PENK PER1 PEX7 PF4 PGAP1 PGAP2 PGAP3 PGLYRP2 PHB1 PHB2 PHF21A PHF8 PHIP PHLDA2 PIANP PIEZO1 PIGC PIGG PIGH PIGL PIGO PIGP PIGQ PIGV
PIGW PIGY PIK3CA PIK3CB PIK3CD PIK3CG PITX1 PITX2 PITX3 PKD2 PKD2L1 PKP2 PLA1A PLA2G12A PLA2G4A PLA2G4C PLAC8 PLAUR PLCB1 PLD5 PLEKHG3 PLG PLP1 PLXND1 PNKP
POGZ POLA1 POLDIP2 POLG POMC POMGNT1 POMT1 PON1 POR POU3F2 POU3F3 POU6F2 PPARA PPARD PPARG PPARGC1A PPCDC PPL PPM1D PPP1R1B PPP1R2C PPP2CA PPP2R1A PPP2R5D PPP3CA
PRDM16 PRDX2 PREX1 PRF1 PRICKLE1 PRICKLE2 PRKAG2 PRKAR1A PRKCB PRKN PRL PRLR PRODH PROKR2 PRPF8 PRR12 PRRG4 PRRT2 PRRX2 PRSS12 PRSS55 PSD PSD4 PSEN2 PSMD12
PTCHD1 PTCHD3 PTDSS1 PTEN PTGES PTGES3 PTGS1 PTGS2 PTPN4 PTPRA PTPRF PTPRG PTPRT PTPRZ1 PURA PVALB PXDN PYCARD QRSL1 RAB11FIP5 RAB2A RAB39B RAB3A RAB40B RABEP2
RAC1 RAD21 RAI1 RALA RANBP1 RANBP9 RANGAP1 RAPGEF4 RARA RARB RASGRF1 RASSF5 RASSF7 RBFA RBFOX1 RBFOX3 RBM45 RBM8A REEP3 RELN REN RERE REST RETN REV3L
RFC1 RFC2 RHCE RHD RHOT2 RIC8A RIMS1 RIMS3 RIT2 RLIM RMDN1 RMDN2 RMDN3 RNF135 RNF19A RNF40 RNF8 ROBO1 ROBO2 ROBO3 ROBO4 ROGDI RORA RORC ROS1
RPH3AL RPL10 RPP25 RPS23 RPS4Y1 RPS6 RPS6KA3 RPS6KA6 RREB1 RSRC1 RSRC2 RTN3 RTN4R RYR1 RYR2 RYR3 S100A1 S100B SAA1 SAA2 SAFB SARS1 SAT1 SATB2 SBF1
SBNO1 SBNO2 SCAMP5 SCD SCLY SCN1A SCN1B SCN2A SCN3A SCN7A SCN8A SCN9A SCT SDC2 SDC4 SDHB SDHC SDHD SDK1 SEC23B SEC24C SEM1 SEMA3A SEMA3B SEMA3E
SEMA3F SEMA5A SEMA6A SENP7 SEPTIN5 SERINC2 SERPINA5 SERPINE1 SERPINH1 SET SETBP1 SETD1A SETD1B SETD2 SETD5 SETDB1 SEZ6L SEZ6L2 SFSWAP SGSH SH2B1 SH2D1A SH2D6 SH3BP4 SH3TC2
SHANK1 SHANK2 SHANK3 SHBG SHC2 SHMT1 SHMT2 SIK1 SIL1 SIM1 SIN3A SIRT1 SKI SKIL SLC12A2 SLC12A3 SLC12A5 SLC12A6 SLC13A5 SLC16A2 SLC16A7 SLC18A1 SLC19A1 SLC1A1 SLC1A2
SLC1A3 SLC22A15 SLC22A3 SLC23A2 SLC25A1 SLC25A12 SLC25A22 SLC26A1 SLC27A3 SLC27A4 SLC2A1 SLC2A3 SLC2A4RG SLC32A1 SLC33A1 SLC35A3 SLC35C1 SLC35G1 SLC38A1 SLC39A11 SLC3A2 SLC40A1 SLC45A1 SLC52A1 SLC52A2
SLC6A1 SLC6A2 SLC6A3 SLC6A4 SLC6A8 SLC7A3 SLC7A5 SLC7A8 SLC9A6 SLC9A7 SLC9A9 SLCO6A1 SLF1 SLF2 SLU7 SMARCA1 SMARCA2 SMARCA4 SMARCB1 SMC1A SMC3 SMS SNAP25 SNCB SNCG
SND1 SNRNP70 SNRPN SNTG2 SNX14 SNX29 SOAT1 SOD1 SOD2 SOD3 SON SORCS1 SORT1 SOS1 SOX11 SOX2 SOX3 SOX5 SOX9 SP1 SPACA9 SPAST SPECC1L SPG21 SPHK2
SPINT1 SPN SPRY3 SPX SPZ1 SRC SRCIN1 SRD5A3 SRF SRRM4 SRY SST SSTR4 SSTR5 ST14 ST3GAL3 ST8SIA2 STAG2 STAM STAT3 STAT5A STAT5B STATH STEEP1 STK39
STMN4 STRN4 STS STX16 STX18 STX1A STX1B STXBP1 STXBP6 SUB1 SUPT16H SYBU SYN1 SYN2 SYN3 SYNE1 SYNE2 SYNGAP1 SYNJ1 SYNM SYP SYTL4 SYVN1 SZT2 TAAR6
TAC1 TADA1 TAF1 TAF1C TAFA3 TAFAZZIN TAL1 TAOK1 TAOK2 TARDBP TAS2R1 TAS2R3 TBC1D24 TBC1D9 TBL1X TBL1XR1 TBL2 TBR1 TBX1 TBX2 TCF20 TCF4 TCN2 TDO2 TECR
TERF1 TERT TESC TET1 TET3 TF TFB2M TFRC TG TGFB1 TGFB2 TGM2 TGM6 TH THBS1 THOC2 THRA THRB TIMELESS TIMP4 TLK1 TLK2 TLL1 TLR4 TM4SF20
TM7SF2 TMCO1 TMEM132B TMEM138 TMEM185A TMEM187 TMEM216 TMEM231 TMEM237 TMLHE TNC TNF TNFRSF17 TNFRSF1A TNFRSF1B TNIK TNPO3 TNRC6B TOP1 TOP2B TOP3B TOR3A TP53 TPH1 TPH2
TPI1 TPTE TRAF7 TRAK1 TRAPPC8 TRAPPC9 TREM2 TRERF1 TRH TRHR TRIM32 TRIM33 TRIM8 TRIO TRIP12 TRPC5 TRPC6 TRPM2 TRPM3 TRPS1 TRRAP TSC1 TSC2 TSHZ3 TSNAX
TSPAN12 TSPAN32 TSPAN4 TSPAN7 TSPO TUBGCP5 TUG1 TUSC3 TWIST1 TXN UBA5 UBA6 UBE2H UBE2K UBE3A UBE4A UBTF UBXN11 UCP3 UFD1 UGT1A1 UNC80 UPB1 UPF1 UPF3B
UPP2 UROD USH2A USP27X USP7 USP9X VAMP2 VCP VCX3A VDR VEGFA VIP VIPR2 VKORC1 VLDLR VPS13B VPS18 VRK3 VSX1 VWA8 WAC WARS2 WASF1 WASHC4 WDFY3
WDFY4 WDR11 WDR45 WDR62 WDR90 WDR93 WDTC1 WFS1 WNK3 WNT1 WNT2 WT1 WWOX XDH XIRP2 XPC XPO1 XPR1 XRCC4 XRCC6 XRN2 YEATS2 YWHAE YWHAG ZBTB16
ZBTB18 ZBTB20 ZC3H14 ZGLP1 ZIC2 ZMIZ1 ZMYND11 ZNF277 ZNF292 ZNF335 ZNF385B ZNF407 ZNF41 ZNF410 ZNF423 ZNF462 ZNF674 ZNF711 ZNF713 ZNF778 ZNF804A ZNF81 ZNF827

Gene set: Autism
A disorder beginning in childhood. It is marked by the presence of markedly abnormal or impaired development in social interaction and communication and a markedly restricted repertoire of activity and interest. Manifestations of the disorder vary greatly depending on the developmental level and chronological age of the individual. (DSM-IV). An autism spectrum disease that is a disorder of neural development characterized by impaired social interaction and communication, and by restricted and repetitive behavior observed in children before a child is three years old. (Experimental Factor Ontology, EFO_0003758)
Link: https://www.disgenet.org/browser/0/1/0/C0856975
